Organism: Gallus gallus
Source: Gene Ontology annotations
Aspect: molecular function
Evidence codes: EXP inferred from experiment; IBA biological aspect of ancestor; IEA electronic annotation; ISS sequence or structural similarity

Genes annotated directly (7):
- MCM2 (minichromosome maintenance complex component 2): contributes to, IBA
- ERCC3: enables, IEA; IBA; ISS
- ASCC3 (activating signal cointegrator 1 complex subunit 3): enables, IEA; ISS; IBA
- FBXO18: enables, IEA; IBA; ISS
- MCM8 (minichromosome maintenance 8 homologous recombination repair factor): enables, IEA; ISS
- BLM: enables, EXP PMID:28228481; IEA; IBA
- MCM9 (minichromosome maintenance 9 homologous recombination repair factor): enables, IEA; ISS

Genes annotated directly: enables, IEA; IBA (5):
FANCM RECQL WRN LOC101748706 RECQL5

Genes annotated directly: enables, IEA (5):
XRCC6, HFM1, HELQ, NAV2, XRCC5

Further genes annotated to more specific terms (1):
- MCM6 (minichromosome maintenance complex component 6)

GO term: 3'-5' DNA helicase activity
Unwinding a DNA helix in the direction 5' to 3', driven by ATP hydrolysis.
Identifier: GO:0043138
Synonyms: 3' to 5' DNA helicase activity; ATP-dependent 3' to 5' DNA helicase activity; ATP-dependent 3'-5' DNA helicase activity
Parent terms: is a DNA helicase activity
Child terms with annotated genes: single-stranded 3'-5' DNA helicase activity (2)
